# cytochrome c metabolic process

Organism: Bos taurus
Source: Gene Ontology annotations
Aspect: biological process
Evidence codes: ISS sequence or structural similarity

The chemical reactions and pathways involving cytochrome c.

Genes annotated directly (1):
- AMBP (alpha-1-microglobulin/bikunin precursor): involved in, ISS

Identifier: GO:1903606
Synonyms: cytochrome c metabolism
Parent terms: is a cytochrome metabolic process
